Bronchiolitis
Homo sapiens, Harmonizome dataset DisGeNET Gene-Disease Associations

A lung disease that is an inflammation of the bronchioles, the smallest air passages of the lungs. It is caused by viruses and bacteria. The disease has_symptom cough, has_symptom wheezing, has_symptom shortness of breath, has_symptom fever, has_symptom nasal flaring in infants and has_symptom bluish skin due to lack of oxygen. (Human Disease Ontology, DOID_2942)

Link: https://www.disgenet.org/browser/0/1/0/C0006271
Set type: disease
Association: gene-disease associations curated from genetic association studies
Measurement: genetic association by data aggregation from genome-wide association and other genetic association studies

Genes (115):
- ABCB6 (ATP binding cassette subfamily B member 6 (LAN blood group))
- ADRB2 (adrenoceptor beta 2)
- AGER (advanced glycosylation end-product specific receptor)
- ATP6AP2 (ATPase H+ transporting accessory protein 2)
- BET1 (Bet1 golgi vesicular membrane trafficking protein)
- CAMP (cathelicidin antimicrobial peptide)
- CCL2 (C-C motif chemokine ligand 2)
- CCL3 (C-C motif chemokine ligand 3)
- CCL4 (C-C motif chemokine ligand 4)
- CCL5 (C-C motif chemokine ligand 5)
- CCR5 (C-C motif chemokine receptor 5)
- CD14 (CD14 molecule)
- CD19 (CD19 molecule)
- CD38 (CD38 molecule)
- CLC (Charcot-Leyden crystal galectin)
- COL5A1 (collagen type V alpha 1 chain)
- CPAP (centrosome assembly and centriole elongation protein)
- CRP (C-reactive protein)
- CTLA4 (cytotoxic T-lymphocyte associated protein 4)
- CX3CL1 (C-X3-C motif chemokine ligand 1)
- CX3CR1 (C-X3-C motif chemokine receptor 1)
- CXCL8 (C-X-C motif chemokine ligand 8)
- CXCR2 (C-X-C motif chemokine receptor 2)
- DHPS (deoxyhypusine synthase)
- FUT2 (fucosyltransferase 2 (H blood group))
- GC (GC vitamin D binding protein)
- GSTP1 (glutathione S-transferase pi 1)
- GSTT1 (glutathione S-transferase theta 1)
- HMGB1 (high mobility group box 1)
- HPGDS (hematopoietic prostaglandin D synthase)
- ICAM1 (intercellular adhesion molecule 1)
- IFI27 (interferon alpha inducible protein 27)
- IFIT1 (interferon induced protein with tetratricopeptide repeats 1)
- IFNA1 (interferon alpha 1)
- IFNA13 (interferon alpha 13)
- IFNA5 (interferon alpha 5)
- IFNG (interferon gamma)
- IFNL1 (interferon lambda 1)
- IFNL3 (interferon lambda 3)
- IFNLR1 (interferon lambda receptor 1)
- IL10 (interleukin 10)
- IL10RB (interleukin 10 receptor subunit beta)
- IL13 (interleukin 13)
- IL15 (interleukin 15)
- IL17A (interleukin 17A)
- IL18 (interleukin 18)
- IL2 (interleukin 2)
- IL3 (interleukin 3)
- IL33 (interleukin 33)
- IL33R (interleukin 33 receptor)
- IL4 (interleukin 4)
- IL4R (interleukin 4 receptor)
- IL5 (interleukin 5)
- IL6 (interleukin 6)
- IL7 (interleukin 7)
- IL9 (interleukin 9)
- IRF3 (interferon regulatory factor 3)
- ISYNA1 (inositol-3-phosphate synthase 1)
- JUN (Jun proto-oncogene, AP-1 transcription factor subunit)
- KLRC4-KLRK1 (KLRC4-KLRK1 readthrough)
- KLRK1 (killer cell lectin like receptor K1)
- LAIR1 (leukocyte associated immunoglobulin like receptor 1)
- LTA (lymphotoxin alpha)
- MAVS (mitochondrial antiviral signaling protein)
- MBL2 (mannose binding lectin 2)
- MOK (MOK protein kinase)
- MUC5AC (mucin 5AC, oligomeric mucus/gel-forming)
- NECTIN1 (nectin cell adhesion molecule 1)
- NFKBIA (NFKB inhibitor alpha)
- NOS2 (nitric oxide synthase 2)
- NR1I2 (nuclear receptor subfamily 1 group I member 2)
- NR3C1 (nuclear receptor subfamily 3 group C member 1)
- OCA2 (OCA2 melanosomal transmembrane protein)
- ORMDL3 (ORMDL sphingolipid biosynthesis regulator 3)
- PEA15 (proliferation and apoptosis adaptor protein 15)
- PGAM5 (PGAM family member 5, mitochondrial serine/threonine protein phosphatase)
- PLCG2 (phospholipase C gamma 2)
- PLEC (plectin)
- PMCH (pro-melanin concentrating hormone)
- POSTN (periostin)
- PPIP5K1 (diphosphoinositol pentakisphosphate kinase 1)
- PRDX2 (peroxiredoxin 2)
- PRF1 (perforin 1)
- PTGDR (prostaglandin D2 receptor)
- PTGDR2 (prostaglandin D2 receptor 2)
- PTGDS (prostaglandin D2 synthase)
- RAPGEF4 (Rap guanine nucleotide exchange factor 4)
- RNASE2 (ribonuclease A family member 2)
- RNASE3 (ribonuclease A family member 3)
- RUNX3 (RUNX family transcription factor 3)
- SCGB1A1 (secretoglobin family 1A member 1)
- SDCCAG8 (SHH signaling and ciliogenesis regulator SDCCAG8)
- SEMA4A (semaphorin 4A)
- SERPINE1 (serpin family E member 1)
- SERPINF2 (serpin family F member 2)
- SFTPA1 (surfactant protein A1)
- SFTPD (surfactant protein D)
- SLC27A4 (solute carrier family 27 member 4)
- SLC2A1 (solute carrier family 2 member 1)
- SLC35C1 (solute carrier family 35 member C1)
- TAP1 (transporter 1, ATP binding cassette subfamily B member)
- TAP2 (transporter 2, ATP binding cassette subfamily B member)
- TAPBP (TAP binding protein)
- TLR1 (toll like receptor 1)
- TLR10 (toll like receptor 10)
- TLR2 (toll like receptor 2)
- TLR3 (toll like receptor 3)
- TLR4 (toll like receptor 4)
- TLR6 (toll like receptor 6)
- TLR7 (toll like receptor 7)
- TLR9 (toll like receptor 9)
- TNF (tumor necrosis factor)
- TNFRSF1A (TNF receptor superfamily member 1A)
- TSLP (thymic stromal lymphopoietin)
- VDR (vitamin D receptor)
